yellow nail syndrome
Rattus norvegicus, Alliance of Genome Resources disease annotations

A syndrome that is characterized by an accumulation of protein-rich fluid (lymph) in the soft layers of tissue under the skin resulting in pleural effusions, lymphedema (due to lymphatic hypoplasia) and yellow dystrophic nails hat lack a cuticle, grow slowly, and are loose or detached.

Identifier: DOID:0050468
Synonyms: lymphedema and yellow nails; YNS
Parent terms: is a pigmentation disease; is a syndrome; is a lymphedema; is a Malformed Nails
Evidence codes: IEA electronic annotation

Associated genes (1):
- Celsr1 (cadherin, EGF LAG seven-pass G-type receptor 1): implicated via orthology, IEA based on CELSR1 (Hsa)
